Organism: Homo sapiens
Source: Enrichr library Rummagene kinases
Set type: gene sets mined from supplementary tables of open-access papers
Resource: https://rummagene.com/

Genes (67):
- AGTPBP1 (ATP/GTP binding carboxypeptidase 1)
- ALB (albumin)
- ATP1A1 (ATPase Na+/K+ transporting subunit alpha 1)
- BCL11A (BCL11 transcription factor A)
- BEND6 (BEN domain containing 6)
- CA3 (carbonic anhydrase 3)
- CCNH (cyclin H)
- CCNYL1 (cyclin Y like 1)
- CCNYL2 (cyclin Y like 2 (pseudogene))
- CCNYL3 (cyclin Y like 3 (pseudogene))
- CEP290 (centrosomal protein 290)
- COL23A1 (collagen type XXIII alpha 1 chain)
- CPNE4 (copine 4)
- CPSF2 (cleavage and polyadenylation specific factor 2)
- CUL1 (cullin 1)
- DNAJC27 (DnaJ heat shock protein family (Hsp40) member C27)
- DSPP (dentin sialophosphoprotein)
- EFNB2 (ephrin B2)
- ELF2 (E74 like ETS transcription factor 2)
- EPB41L5 (erythrocyte membrane protein band 4.1 like 5)
- F2RL2 (coagulation factor II thrombin receptor like 2)
- GAB3 (GRB2 associated binding protein 3)
- GALK2 (galactokinase 2)
- GLCCI1 (glucocorticoid induced 1)
- GNAS (GNAS complex locus)
- HELQ (helicase, POLQ like)
- IQGAP2 (IQ motif containing GTPase activating protein 2)
- ITPRID1 (ITPR interacting domain containing 1)
- KCNMB2 (potassium calcium-activated channel subfamily M regulatory beta subunit 2)
- KITLG (KIT ligand)
- LAMA2 (laminin subunit alpha 2)
- LRRK2 (leucine rich repeat kinase 2)
- MATN2 (matrilin 2)
- MBNL2 (muscleblind like splicing regulator 2)
- MCTS1 (MCTS1 re-initiation and release factor)
- MGAM (maltase-glucoamylase)
- MYRIP (myosin VIIA and Rab interacting protein)
- NCOA2 (nuclear receptor coactivator 2)
- NFIA (nuclear factor I A)
- NTN4 (netrin 4)
- PCDH9 (protocadherin 9)
- PCMTD2 (protein-L-isoaspartate (D-aspartate) O-methyltransferase domain containing 2)
- PKD1L1 (polycystin 1 like 1, transient receptor potential channel interacting)
- PLEKHA5 (pleckstrin homology domain containing A5)
- PON1 (paraoxonase 1)
- PRDM10 (PR/SET domain 10)
- PRKCA (protein kinase C alpha)
- PRTG (protogenin)
- PTPRG (protein tyrosine phosphatase receptor type G)
- PTPRK (protein tyrosine phosphatase receptor type K)
- REC114 (REC114 meiotic recombination protein)
- RHOBTB3 (Rho related BTB domain containing 3)
- RNF38 (ring finger protein 38)
- SLC1A6 (solute carrier family 1 member 6)
- SLC35C1 (solute carrier family 35 member C1)
- SNED1 (sushi, nidogen and EGF like domains 1)
- SPACA1 (sperm acrosome associated 1)
- SRPX (sushi repeat containing protein X-linked)
- SSX2IP (SSX family member 2 interacting protein)
- SV2C (synaptic vesicle glycoprotein 2C)
- THRB (thyroid hormone receptor beta)
- TMEM182 (transmembrane protein 182)
- TMEM212 (transmembrane protein 212)
- TPCN2 (two pore segment channel 2)
- TPK1 (thiamin pyrophosphokinase 1)
- TUBGCP3 (tubulin gamma complex component 3)
- UTRN (utrophin)

Gene set: PMC7299312-pgen.1008601.s017.xlsx-Normal DM DE association-Unnamed 5 DMPK
Study: PMC7299312
